# FAM234B

Organism: Homo sapiens
Source: miEAA, miRTarBase mature

microRNAs (41):
hsa-miR-1227-3p, hsa-miR-1273c, hsa-miR-1323, hsa-miR-3121-5p, hsa-miR-335-5p, hsa-miR-3613-3p, hsa-miR-3664-5p, hsa-miR-4252, hsa-miR-4486, hsa-miR-450b-5p, hsa-miR-4537, hsa-miR-455-3p, hsa-miR-4649-5p, hsa-miR-4662a-5p, hsa-miR-4676-5p, hsa-miR-4684-5p, hsa-miR-4695-5p, hsa-miR-4793-3p, hsa-miR-508-5p, hsa-miR-5186, hsa-miR-532-5p, hsa-miR-548c-3p, hsa-miR-548o-3p, hsa-miR-548p, hsa-miR-550b-2-5p,
hsa-miR-575, hsa-miR-6499-3p, hsa-miR-6512-3p, hsa-miR-6516-5p, hsa-miR-661, hsa-miR-665, hsa-miR-6720-5p, hsa-miR-6729-5p, hsa-miR-6734-3p, hsa-miR-6814-5p, hsa-miR-6840-3p, hsa-miR-6849-3p, hsa-miR-6858-3p, hsa-miR-766-3p, hsa-miR-7703, hsa-miR-939-3p
